GO term: regulation of triglyceride biosynthetic process
Species: Canis lupus familiaris
Database: Gene Ontology annotations
Description: Any process that modulates the rate, frequency, or extent of triglyceride biosynthesis. Triglyceride biosynthesis is the collection of chemical reactions and pathways resulting in the formation of triglyceride, any triester of glycerol.
Identifier: GO:0010866
Synonyms: regulation of triacylglycerol biosynthetic process
Parent terms: is a regulation of lipid biosynthetic process; is a regulation of triglyceride metabolic process
Regulates: regulates triglyceride biosynthetic process
Child terms with annotated genes: positive regulation of triglyceride biosynthetic process (3); negative regulation of triglyceride biosynthetic process (2)
Aspect: biological process
Evidence codes: IEA electronic annotation

Genes annotated directly (2):
- THRSP (thyroid hormone responsive): involved in, IEA
- C3 (complement C3): involved in, IEA

Further genes annotated to more specific terms (5):
- CTDNEP1 (CTD nuclear envelope phosphatase 1)
- TMX1 (thioredoxin related transmembrane protein 1)
- SIK1 (salt inducible kinase 1)
- CNEP1R1 (CTD nuclear envelope phosphatase 1 regulatory subunit 1)
- PLIN5 (perilipin 5)
